Organism: Homo sapiens
Source: Enrichr library Human Phenotype Ontology
Set type: genes associated with a phenotype
Resource: http://www.human-phenotype-ontology.org/

Genes (9):
APP, ATP7A, EFEMP2, FBLN5, SLC2A10, SMAD3, TGFB2, TGFBR1, TGFBR2

Set: Vascular tortuosity (HP:0004948)
